Organism: Schizosaccharomyces pombe
Source: PomBase single-locus phenotype annotations

Genes whose perturbation gives this phenotype (4):
- mcp6 (horsetail movement protein Hrs1/Mcp6): mcp6delta (deletion, microscopy) PMID:15654021
- meu13 (TBPIP family protein): meu13delta (deletion, microscopy) PMID:11447128
- rec12 (DNA topoisomerase type II (DSB-forming) Rec12/Spo11): rec12delta (deletion, microscopy) PMID:11447128
- ssm4 (dynactin microtubule-binding subunit, p150-Glued Ssm4): ssm4delta (deletion, microscopy) PMID:15509865

Further genes annotated to more specific terms (8):
- bqt1 (bouquet formation protein Bqt1)
- ctf1 (cleavage and polyadenylation specificity factor complex subunit Ctf1)
- omt3 (ncRNA)
- pab2 (poly(A)-binding protein Pab2)
- pcf11 (cleavage and polyadenylation specificity factor)
- rhn1 (RNA polymerase II transcription termination factor)
- rna15 (RNA-binding protein)
- seb1 (poly(A)site selection protein Seb1)

Phenotype: decreased homologous chromosome pairing
A cellular process phenotype in which homologous chromosome pairing during meiosis (synapsis) is decreased. Synapsis is the process in which the side by side pairing and physical juxtaposition of homologous chromosomes is established and maintained. Pairing may be assayed globally or at one or more specific loci.
Identifier: FYPO:0003025
Synonyms: decreased homologous chromosome pairing at meiosis; decreased synapsis; reduced homologous chromosome pairing
Parent terms: is a abnormal cellular process
Child terms with annotated genes: decreased homologous chromosome pairing at cis-acting homologous chromosome pairing region (8)
